dense core granule cytoskeletal transport (GO:0099519)
Rattus norvegicus, miEAA, GO Annotations indirect mature

microRNAs (3):
- rno-miR-292-5p
- rno-miR-30a-5p
- rno-miR-30e-5p
